Phenotype: increased oxygen consumption
Species: Mus musculus
Database: Mouse Genome Informatics, Mammalian Phenotype annotations of single-gene genotypes
Description: greater than the normal rate at which oxygen enters the blood from alveolar gas; this is equal in the steady state to the consumption of oxygen by tissue metabolism throughout the body
Identifier: MP:0005289
Parent terms: is a abnormal oxygen consumption

Genes whose perturbation gives this phenotype (120):
- Abcg1 (ATP binding cassette subfamily G member 1): Abcg1<tm1Asch>/Abcg1<tm1Asch> PMID:17194745
- Abhd6 (abhydrolase domain containing 6): Abhd6<tm1a(EUCOMM)Hmgu>/Abhd6<tm1a(EUCOMM)Hmgu> PMID:26997277
- Acacb (acetyl-Coenzyme A carboxylase beta): Acacb<tm1.2Lowl>/Acacb<tm1.2Lowl> PMID:20368432
- Acad8 (acyl-Coenzyme A dehydrogenase family, member 8): Acad8<m1Ytc>/Acad8<m1Ytc> PMID:21659959
- Acot11 (acyl-CoA thioesterase 11): Acot11<tm1Deco>/Acot11<tm1Deco> PMID:22427358
- Acot13 (acyl-CoA thioesterase 13): Acot13<tm1Deco>/Acot13<tm1Deco> PMID:24072708
- Actb (actin, beta): Actb<tm3.1(Sirt1)Npa>/Actb<+> PMID:17877786
- Adam29 (a disintegrin and metallopeptidase domain 29): Adam29<em1Otin>/Adam29<em1Otin> PMID:38966569
- Adamts7 (ADAM metallopeptidase with thrombospondin type 1 motif 7): Adamts7<tm1a(KOMP)Wtsi>/Adamts7<tm1a(KOMP)Wtsi> PMID:25712208
- Adck2 (aarF domain containing kinase 2): Adck2<tm1(KOMP)Vlcg>/Adck2<+> PMID:31480808
- Adcy3 (adenylate cyclase 3): Adcy3<Jll>/Adcy3<+> PMID:25329148
- Adgra1 (adhesion G protein-coupled receptor A1): Adgra1<tm1.1Zgwg>/Adgra1<tm1.1Zgwg> PMID:33824276
- Adipoq (adiponectin, C1Q and collagen domain containing): Adipoq<tm1Ish>/Adipoq<tm1Ish> PMID:23684624; Adipoq<tm1Pesch>/Adipoq<tm1Pesch> PMID:24531262
- Agpat2 (1-acylglycerol-3-phosphate O-acyltransferase 2): Agpat2<tm1Garg>/Agpat2<tm1Garg> PMID:19187773
- Akap9 (A kinase anchor protein 9): Akap9<tm1a(KOMP)Wtsi>/Akap9<+> PMID:24652767
- Akt1 (Akt serine/threonine kinase 1): Akt1<tm1Mbb>/Akt1<tm1Mbb> PMID:22037765; Akt1<tm2.1Mbb>/Akt1<tm2.1Mbb> PMID:22037765
- Alkal2 (ALK and LTK ligand 2): Alkal2<tm1Schl>/Alkal2<tm1Schl> PMID:35412887; Alkal2<tm1a(EUCOMM)Hmgu>/Alkal2<tm1a(EUCOMM)Hmgu> PMID:35412887
- Arhgef11 (Rho guanine nucleotide exchange factor 11): Arhgef11<tm1.1Mak>/Arhgef11<tm1.1Mak> PMID:26512886
- Arrdc3 (arrestin domain containing 3): Arrdc3<Gt(CSE151)Byg>/Arrdc3<+> PMID:21982743
- Arv1 (ARV1 homolog, fatty acid homeostasis modulator): Arv1<tm1.2Radr>/Arv1<tm1.2Radr> PMID:26479315; Arv1<tm1.2Geno>/Arv1<tm1.2Geno> PMID:29491146
- C1ql4 (complement component 1, q subcomponent-like 4): C1ql4<tm1Lex>/C1ql4<tm1Lex> PMID:35579659
- C1qtnf2 (C1q and tumor necrosis factor related protein 2): C1qtnf2<tm1Lex>/C1qtnf2<tm1Lex> PMID:31439668
- Cav1 (caveolin 1, caveolae protein): Cav1<tm1Mls>/Cav1<tm1Mls> PMID:22326219
- Cbl (Cbl proto-oncogene): Cbl<tm1Ddlb>/Cbl<tm1Ddlb> PMID:15520865; Cbl<tm1Ddlb>/Cbl<tm2Wlan> PMID:17130487
- Ccdc7a (coiled-coil domain containing 7A): Ccdc7a<Tg(Prnp-Sirt1)10Imai>/? PMID:24011076
- Ccdc92 (coiled-coil domain containing 92): Ccdc92<tm1a(KOMP)Mbp>/Ccdc92<tm1a(KOMP)Mbp> PMID:36594018
- Ccny (cyclin Y): Ccny<tm1.1Smoc>/Ccny<tm1.1Smoc> PMID:26161966
- Ces1d (carboxylesterase 1D): Ces1d<tm1Reli>/Ces1d<tm1Reli> PMID:20197051
- Chd7 (chromodomain helicase DNA binding protein 7): Chd7<Whi>/Chd7<+> PMID:36232804
- Cideb (cell death-inducing DNA fragmentation factor, alpha subunit-like effector B): Cideb<tm1Pli>/Cideb<tm1Pli> PMID:17646209
- Cidec (cell death-inducing DFFA-like effector c): Cidec<tm1Pli>/Cidec<tm1Pli> PMID:18682832; Cidec<tm1Maka>/Cidec<tm1Maka> PMID:18654663
- Cldn2 (claudin 2): Cldn2<tm1Lex>/Y PMID:27214555
- Clstn3 (calsyntenin 3): Clstn3<tm1b(EUCOMM)Hmgu>/Clstn3<tm1b(EUCOMM)Hmgu> PMID:32382066
- Cnot3 (CCR4-NOT transcription complex, subunit 3): Cnot3<tm1.1Tya>/Cnot3<+> PMID:21897366
- Cnot6l (CCR4-NOT transcription complex, subunit 6-like): Cnot6l<tm1Tya>/Cnot6l<tm1Tya> PMID:30926667
- Crebbp (CREB binding protein): Crebbp<Gt(U-San)112Imeg>/Crebbp<+> PMID:11818964
- Crtc3 (CREB regulated transcription coactivator 3): Crtc3<tm1Mmy>/Crtc3<tm1Mmy> PMID:21164481
- Dgat1 (diacylglycerol O-acyltransferase 1): Dgat1<tm1Far>/Dgat1<tm1Far> PMID:16595853
- Dok1 (docking protein 1): Dok1<tm1Yyam>/Dok1<tm1Yyam> PMID:18204460
- Eif4ebp1 (eukaryotic translation initiation factor 4E binding protein 1): Eif4ebp1<tm1Nso>/Eif4ebp1<tm1Nso> PMID:11590436
- Epm2a (epilepsy, progressive myoclonic epilepsy, type 2 gene alpha): Epm2a<tm1Kzy>/Epm2a<tm1Kzy> PMID:21493628
- Eprs1 (glutamyl-prolyl-tRNA synthetase 1): Eprs1<tm1.1Xen>/Eprs1<tm1.1Xen> PMID:28178239
- Etfbkmt (electron transfer flavoprotein beta subunit lysine methyltransferase): Etfbkmt<em1Yshk>/Etfbkmt<em1Yshk> PMID:29352221
- Fabp3 (fatty acid binding protein 3, muscle and heart): Fabp3<Gt(XE705)Byg>/Fabp3<Gt(XE705)Byg> PMID:21044951
- Fcor (Foxo1 corepressor): Fcor<tm1Jnak>/Fcor<tm1Jnak> PMID:22510882
- Fmo5 (flavin containing monooxygenase 5): Fmo5<tm1Eshe>/Fmo5<tm1Eshe> PMID:26049045
- Foxa3 (forkhead box A3): Foxa3<tm1Khk>/Foxa3<tm1Khk> PMID:25225406
- Foxo6 (forkhead box O6): Foxo6<tm1(KOMP)Vlcg>/Foxo6<tm1(KOMP)Vlcg> PMID:25944898
- Fto (FTO alpha-ketoglutarate dependent dioxygenase): Fto<tm1Urt>/Fto<tm1Urt> PMID:19234441; Fto<I367F>/Fto<I367F> PMID:19680540; Fto<I367F>/Fto<+> PMID:19680540; 1 more
- G0s2 (G0/G1 switch gene 2): G0s2<tm1(KOMP)Vlcg>/G0s2<tm1(KOMP)Vlcg> PMID:24556704; G0s2<tm1Jgte>/G0s2<tm1Jgte> PMID:25381555
- Gnas (GNAS complex locus): Gnas<tm1Lsw>/Gnas<+> PMID:10712433; Gnas<tm2Jop>/Gnas<+> PMID:22215617
- Gpat3 (glycerol-3-phosphate acyltransferase 3): Gpat3<tm1Reg>/Gpat3<tm1Reg> PMID:24714397
- Gpr50 (G-protein-coupled receptor 50): Gpr50<tm1Dgen>/Gpr50<tm1Dgen> PMID:17957037
- Gt(ROSA)26Sor (gene trap ROSA 26, Philippe Soriano): Gt(ROSA)26Sor<tm1(Gphb5)Lmac>/Gt(ROSA)26Sor<+> PMID:15699348
- Hba-a1 (hemoglobin alpha, adult chain 1): Hba-a1<tm1Shs>/Hba-a1<+> PMID:12458204
- Hbb-b1 (hemoglobin, beta adult major chain): Hbb-b1<tm1Shs>/Hbb-b1<+> PMID:12458204
- Helz2 (helicase with zinc finger 2, transcriptional coactivator): Helz2<tm1Tesa>/Helz2<tm1Tesa> PMID:25004093
- Hif1an (hypoxia-inducible factor 1, alpha subunit inhibitor): Hif1an<tm1.2Rsjo>/Hif1an<tm1.2Rsjo> PMID:20399150
- Ifitm1 (interferon induced transmembrane protein 1): Ifitm1<tm1.1Ieg>/Ifitm1<tm1.1Ieg> PMID:23115618
- Immt (inner membrane protein, mitochondrial): Immt<Gt(AW0256)Wtsi>/Immt<+> PMID:36974636
- Ins2 (insulin II): Ins2<Akita>/? PMID:17911348
- Kcnj11 (potassium inwardly rectifying channel, subfamily J, member 11): Kcnj11<tm1Sse>/Kcnj11<tm1Sse> PMID:20074528
- Klf3 (Kruppel-like transcription factor 3 (basic)): Klf3<m1Cmhd>/Klf3<+> PMID:23874215
- Lclat1 (lysocardiolipin acyltransferase 1): Lclat1<tm1Yugs>/Lclat1<tm1Yugs> PMID:20674860
- Lep (leptin): Lep<ob>/Lep<ob> PMID:7815168
- Lepr (leptin receptor): Lepr<tm5Mgmj>/Lepr<tm5Mgmj> PMID:24024119
- Lgals12 (lectin, galactose binding, soluble 12): Lgals12<tm1Ftl>/Lgals12<tm1Ftl> PMID:21969596
- Lipe (lipase E, hormone sensitive type): Lipe<tm1Land>/Lipe<tm1Land> PMID:18335062
- Lncenc1 (long non-coding RNA, embryonic stem cells expressed 1): Lncenc1<em1Smoc>/Lncenc1<em1Smoc> PMID:33059001
- Lnpep (leucyl/cystinyl aminopeptidase): Lnpep<tm1Ske>/Lnpep<tm1Ske> PMID:25534853
- Maf1 (MAF1 homolog, negative regulator of RNA polymerase III): Maf1<tm1.1Lnh>/Maf1<tm1.1Lnh> PMID:25934505
- Mark4 (MAP/microtubule affinity regulating kinase 4): Mark4<Gt(XG191)Byg>/Mark4<Gt(XG191)Byg> PMID:22992738
- Mgll (monoglyceride lipase): Mgll<tm1.1Rzim>/Mgll<tm1.1Rzim> PMID:21454566
- Mir378a (microRNA 378a): Mir378a<tm1.1Eno>/Mir378a<tm1.1Eno> PMID:22949648
- Mldhr: Mldhr<em1Zhgn>/Mldhr<em1Zhgn> PMID:33406399
- Mogat2 (monoacylglycerol O-acyltransferase 2): Mogat2<tm1Far>/Mogat2<tm1Far> PMID:19287392
- Mpzl3 (myelin protein zero-like 3): Mpzl3<tm1Tacz>/Mpzl3<tm1Tacz> PMID:23715724
- Ncoa3 (nuclear receptor coactivator 3): Ncoa3<tm1Jxu>/Ncoa3<tm1Jxu> PMID:18957541
- Ncor1 (nuclear receptor co-repressor 1): Ncor1<tm1Laz>/Ncor1<tm1Laz> PMID:19037247; Ncor1<tm1.1Anh>/Ncor1<tm1.1Anh> PMID:21239618
- Nos1 (nitric oxide synthase 1, neuronal): Nos1<tm1Plh>/Nos1<tm1Plh> PMID:9679181
- Nr1d1 (nuclear receptor subfamily 1, group D, member 1): Nr1d1<tm1Ven>/Nr1d1<tm1Ven> PMID:24162845
- Nr2c2 (nuclear receptor subfamily 2, group C, member 2): Nr2c2<tm1Amj>/Nr2c2<tm1Amj> PMID:20864514
- Nsun2 (NOL1/NOP2/Sun domain family member 2): Nsun2<tm1a(EUCOMM)Wtsi>/Nsun2<tm1a(EUCOMM)Wtsi> PMID:24652767
- Pask (PAS domain containing serine/threonine kinase): Pask<tm1Weng>/Pask<tm1Weng> PMID:17878307
- Plaat3 (phospholipase A and acyltransferase 3): Plaat3<tm1.1Hsul>/Plaat3<tm1.1Hsul> PMID:19136964
- Plin1 (perilipin 1): Plin1<tm1Chan>/Plin1<tm1Chan> PMID:11101849; Plin1<tm1Cdl>/Plin1<tm1Cdl> PMID:11371650
- Plin3 (perilipin 3): Plin3<tm1.1Jbki>/Plin3<tm1.1Jbki> PMID:29440067
- Plin5 (perilipin 5): Plin5<tm1Tosu>/Plin5<tm1Tosu> PMID:22532565
- Pmch (pro-melanin-concentrating hormone): Pmch<tm1Emf>/Pmch<tm1Emf> PMID:9872314
- Pnpla7 (patatin-like phospholipase domain containing 7): Pnpla7<tm1.2Murm>/Pnpla7<tm1.2Murm> PMID:36719796
- Pnrc2 (proline-rich nuclear receptor coactivator 2): Pnrc2<tm1Shch>/Pnrc2<tm1Shch> PMID:17971453
- Ppargc1a (peroxisome proliferative activated receptor, gamma, coactivator 1 alpha): Ppargc1a<tm1Brsp>/Ppargc1a<tm1Brsp> PMID:15454086
- Ppp1r3g (protein phosphatase 1, regulatory subunit 3G): Ppp1r3g<tm1Nju>/Ppp1r3g<tm1Nju> PMID:27815211
- Rad18 (RAD18 E3 ubiquitin protein ligase): Rad18<tm1a(EUCOMM)Wtsi>/Rad18<tm1a(EUCOMM)Wtsi> PMID:24652767
- Rbl1 (RB transcriptional corepressor like 1): Rbl1<tm1Mru>/Rbl1<tm1Mru> PMID:16271529
- Rpl13a (ribosomal protein L13A): Rpl13a<tm1.1Jesc>/Rpl13a<tm1.1Jesc> PMID:27820699
- Rps6kb1 (ribosomal protein S6 kinase B1): Rps6kb1<tm1Nte>/Rps6kb1<tm1Nte> PMID:28178239
- Samd4 (sterile alpha motif domain containing 4): Samd4<m1Btlr>/Samd4<m1Btlr> PMID:24799716
- Scd1 (stearoyl-Coenzyme A desaturase 1): Scd1<tm1Ntam>/Scd1<tm1Ntam> PMID:12177411
- Serpine1 (serine (or cysteine) peptidase inhibitor, clade E, member 1): Serpine1<tm1Mlg>/Serpine1<tm1Mlg> PMID:14747283
- Sertad2 (SERTA domain containing 2): Sertad2<Gt(OST98734)Lex>/Sertad2<Gt(OST98734)Lex> PMID:23291629
- Sik3 (SIK family kinase 3): Sik3<tm1Htake>/Sik3<tm1Htake> PMID:22662228
- Sirt1 (sirtuin 1): Sirt1<tm1Mcby>/Sirt1<tm1Mcby> PMID:18335035; Sirt1<tm2.1Mcby>/Sirt1<tm2.1Mcby> PMID:22006156
- Slc13a5 (solute carrier family 13 (sodium-dependent citrate transporter), member 5): Slc13a5<tm1.2Helf>/Slc13a5<tm1.2Helf> PMID:21803289
- Slc25a25 (solute carrier family 25 (mitochondrial carrier, phosphate carrier), member 25): Slc25a25<tm1.1Kz>/Slc25a25<tm1.1Kz> PMID:21296886
- Slc27a5 (solute carrier family 27 (fatty acid transporter), member 5): Slc27a5<tm1Asta>/Slc27a5<tm1Asta> PMID:16618417
- Slc38a10 (solute carrier family 38, member 10): Slc38a10<tm1a(EUCOMM)Wtsi>/Slc38a10<tm1a(EUCOMM)Wtsi> PMID:24652767
- Slurp1 (secreted Ly6/Plaur domain containing 1): Slurp1<tm1Lex>/Slurp1<tm1Lex> PMID:24499735
- Slurp2 (secreted Ly6/Plaur domain containing 2): Slurp2<tm1Lex>/Slurp2<tm1Lex> PMID:26967477
- Snord116 (small nucleolar RNA, C/D box 116 cluster): Snord116<tm1.1Uta>/Snord116<+>
- Synm (synemin, intermediate filament protein): Synm<tm1.1Ics>/Synm<tm1.1Ics> PMID:25179606
- Timp3 (tissue inhibitor of metalloproteinase 3): Timp3<tm1Osya>/Timp3<tm1Osya> PMID:24736588
- Tlr4 (toll-like receptor 4): Tlr4<Lps-d>/Tlr4<Lps-d> PMID:17519423
- Tnks (tankyrase, TRF1-interacting ankyrin-related ADP-ribose polymerase): Tnks<Gt(RRC239)Byg>/Tnks<Gt(RRC239)Byg> PMID:19651815
- Trhr (thyrotropin releasing hormone receptor): Trhr<tm1Bau>/Trhr<tm1Bau> PMID:25490146
- Vgf (VGF nerve growth factor inducible): Vgf<tm1Srjs>/Vgf<tm1Srjs> PMID:10433265
- Wfs1 (wolframin ER transmembrane glycoprotein): Wfs1<tm1Koks>/Wfs1<tm1Koks> PMID:24710642
- Whrn (whirlin): Whrn<wi>/Whrn<wi> PMID:5538400
- Xaf1 (XIAP associated factor 1): Xaf1<em1Gaod>/Xaf1<em1Gaod> PMID:37384528
- Zfp217 (zinc finger protein 217): Zfp217<em1Sjia>/Zfp217<+> PMID:34065474
